Organism: Homo sapiens
Source: DisGeNET, all sources
Class: Mental or Behavioral Dysfunction

Score 0.3 or more (1):
- HTR2A (5-hydroxytryptamine receptor 2A)

Score 0.1 to 0.3 (15):
- HTR4 (5-hydroxytryptamine receptor 4)
- EBF1 (EBF transcription factor 1)
- BDNF (brain derived neurotrophic factor)
- LEP (leptin)
- MGMT (O-6-methylguanine-DNA methyltransferase)
- SLC6A4 (solute carrier family 6 member 4)
- CADM1 (cell adhesion molecule 1)
- FOXP1 (forkhead box P1)
- ERLEC1 (endoplasmic reticulum lectin 1)
- ASB3 (ankyrin repeat and SOCS box containing 3)
- NCKIPSD (NCK interacting protein with SH3 domain)
- CARMIL1 (capping protein regulator and myosin 1 linker 1)
- SORCS2 (sortilin related VPS10 domain containing receptor 2)
- TAFA2 (TAFA chemokine like family member 2)
- SOX2-OT (SOX2 overlapping transcript)

Score below 0.1, mostly text-mined (186):
COMT, AGRP, OPN1SW, DRD4, LEPR, DMD, DRD2, ESR1, PYY, TNF, BEST1, ADIPOQ, GHRL, RETN, CRH, HTR1D, IFNG, KRT7, MC4R, OXTR, TAL1, SCLY, TPH2, CNR1, EPHX2,
ESR2, HTR2C, IGF1, NTRK2, OPRD1, POMC, SLC6A2, UCP2, UCP3, ACACA, APOB, CD38, CYP2B6, DNTT, DPP4, GCG, GHSR, NR3C1, IL6, IL15, KCNN3, MAOA, NUCB2, PTGS2, SLC6A3,
HDAC4, BMS1, FGF21, ZDHHC2, RBPJP4, FTO, SPX, CNTN4, SMIM20, MBOAT4, BED, AMY1A, AMY1B, AMY1C, ARVCF, CCKAR, CCNE1, CDH9, CGA, CGB3, CPN1, CPN2, CRK, CRYGD, MAPK14,
CTBP2, CYP17A1, CYP19A1, DBI, DRD3, ELK3, EPHB1, EPHB2, ETFA, FAAH, MSTN, GFER, GJA1, GPT, GRIA3, GRIN2B, HCRT, HSD11B2, HTC2, HTR3A, IGFBP1, IL1B, IL18, INHBB, STMN1,
LDLR, LTB, LYZ, MC3R, MCL1, MDK, MMP9, MT-CO2, MUC1, NEFL, NNAT, NTRK3, PEPB, PGC, ABCB1, MAPK1, PRL, PSMB6, TAS2R38, PTH, PTPN11, RAN, S100B, SCD, CX3CL1,
SGSH, SHBG, SLC18A1, SNCA, STATH, TACR1, TNXB, UCN, VDR, VEGFA, WAS, YY1, AIMP2, BAS, SPAG9, HTR3B, ZW10, PDLIM7, GPR55, PPIG, GRAP2, AKAP6, CLOCK, NR1H3, OLIG2,
GDF11, AHSA1, POSTN, C1QL1, SDS, WDHD1, TREX1, NTNG1, RNF19A, SS18L1, POLDIP2, CNTN6, ANGPTL3, DLL1, ANGPTL4, ATP8A2, CNTN5, CSGALNACT1, NBEAL1, ADIPOR2, CARF, PANK2, CEP70, PARP9, ANGPTL6,
NT5C1B, CGB5, CGB8, SYTL5, NIPA1, OR2AG1, NPB, NPW, RSPO1, MTCO2P12, LOC110806262

Disease: Anorexia Nervosa
UMLS: C0003125
